Organism: Mus musculus
Source: miEAA, GO Annotations indirect mature

microRNAs (6):
- mmu-miR-1955-3p
- mmu-miR-1a-3p
- mmu-miR-3113-5p
- mmu-miR-375-3p
- mmu-miR-694
- mmu-miR-881-3p

microRNA set: small ribosomal subunit (GO:0015935)
